# HDAC7

Organism: Homo sapiens
Source: miEAA, NPInter mature

microRNAs (25):
hsa-miR-1178-3p, hsa-miR-1251-5p, hsa-miR-1271-3p, hsa-miR-149-3p, hsa-miR-154-3p, hsa-miR-197-3p, hsa-miR-199b-5p, hsa-miR-212-5p, hsa-miR-331-3p, hsa-miR-339-5p, hsa-miR-342-3p, hsa-miR-377-3p, hsa-miR-378a-5p, hsa-miR-378b, hsa-miR-378c, hsa-miR-378d, hsa-miR-378e, hsa-miR-378f, hsa-miR-378h, hsa-miR-378i, hsa-miR-381-3p, hsa-miR-422a, hsa-miR-603, hsa-miR-615-3p, hsa-miR-665
